Panel: Intellectual disability syndromic and non-syndromic (part 10 of 10)
Species: Homo sapiens
Database: PanelApp Australia gene panels (green: diagnostic grade; amber: borderline; red: low evidence)
Description: This panel was created by merging the ID panels used by Genetic Health Queensland and by the Victorian Clinical Genetics Services. Discrepant gene classifications reviewed and resolved by Chirag Patel and Zornitza Stark. This is a consensus panel used by VCGS, GHQ and RMH. This panel has been compared against the Genomics England PanelApp Intellectual Disability panel, and all discrepancies have been resolved, with reciprocal reviews provided to Genomics England, 11/3/2020.
Parent terms: is a Neurology and neurodevelopmental disorders

Genes on the panel, continued:
- NDUFB7: green, (biallelic; Mitochondrial complex I deficiency nuclear type 39 (MC1DN39), MIM#620135) PMID:33502047 PMID:27626371
- IDS: green, (x-linked; mucopolysaccharidosis type 2 MONDO:0010674)
- RET: red, (monoallelic; Central hypoventilation syndrome, congenital, MIM#209880; Medullary thyroid carcinoma, MIM#155240)
- RTF1: green, (monoallelic; Neurodevelopmental disorder, MONDO:0700092, RTF1-related) PMID:40770811 PMID:33057194
- AGT: red, (biallelic; Renal tubular dysgenesis, MIM#267430)
- RALA (RAS like proto-oncogene A): green, (monoallelic; Hiatt-Neu-Cooper neurodevelopmental syndrome, MIM# 619311; Intellectual disability) PMID:30500825
- RIC1: amber, (biallelic; Cleft lip; cataract) PMID:31932796
- GAK: red, (monoallelic; neurodevelopmental disorder MONDO:0700092, GAK-related) PMID:37056996
- KMT2E: green, (monoallelic; O'Donnell-Luria-Rodan syndrome, MIM# 618512; Intellectual disability) PMID:31079897
- TSPOAP1: green, (biallelic; Dystonia 22, MIM# 620453) PMID:33539324
- MSH6 (mutS homolog 6): red, (both monoallelic and biallelic; Colorectal cancer, hereditary nonpolyposis, type 5, OMIM #614350; Mismatch repair cancer syndrome, OMIM #276300)
- PCCB: green, (biallelic; Propionicacidemia MIM#606054) PMID:22593918
- FGD1: green, (x-linked; Aarskog-Scott syndrome, MIM # 305400; Mental retardation, X-linked syndromic 16, MIM# 305400) PMID:7954831 PMID:20082460
- IRF2BP1: amber, (monoallelic; Neurodevelopmental disorder, MONDO:0700092, IRF2BP1-related) PMID:38091987 PMID:37501076
- PDE11A: red, (monoallelic; Pigmented nodular adrenocortical disease, primary, 2, MIM#610475)
- ZNF335: green, (biallelic; Microcephaly 10, primary, autosomal recessive; OMIM #615095) PMID:27540107
- ADAR: green, (both monoallelic and biallelic; Aicardi-Goutieres syndrome 6, MIM# 615010)
- NCAPD2: green, (biallelic; ?Microcephaly 21, primary, autosomal recessive; OMIM #617983) PMID:27737959
- SMARCA5: green, (monoallelic; Neurodevelopmental disorder MONDO:0700092, SMARCA5-related) PMID:33980485
- DBX1: red, (biallelic; central hypoventilation syndrome, congenital MONDO:0800031) PMID:40995053
- GAD1: green, (biallelic; Developmental and epileptic encephalopathy 89, MIM# 619124) PMID:15571623 PMID:32282878
- ALDH7A1: green, (biallelic; Epilepsy, pyridoxine-dependent, MIM# 266100) PMID:33200442
- FMO4: red, (both monoallelic and biallelic; Neurodevelopmental disorder, MONDO:0700092; FMO4 related)
- UBE3A: green, (monoallelic; Angelman syndrome MONDO:0007113) PMID:20301323
- GNPTAB: green, (biallelic; GNPTAB-mucolipidosis MONDO:0100122) PMID:20301728
- FLVCR2: green, (biallelic; Proliferative vasculopathy and hydranencephaly-hydrocephaly syndrome, MIM# 225790) PMID:30712878 PMID:20206334
- SOX8: red, (biallelic; Neurodevelopmental disorder (MONDO:0700092), SOX8-related)
- BOLA3: green, (biallelic; Multiple mitochondrial dysfunctions syndrome 2 with hyperglycinemia (MMDS2, OMIM #614299)) PMID:24334290 PMID:29654549
- ZBTB7B: amber, (monoallelic; Inborn error of immunity, MONDO:0003778, ZBTB7B-related) PMID:40392549
- NSUN2: green, (biallelic; Mental retardation, autosomal recessive 5 - MIM#611091) PMID:22541559 PMID:22541562
- RBBP5: green, (monoallelic; neurodevelopmental disorder MONDO:0700092, RBBP5-related) PMID:39036895
- POLD2: red, (biallelic; Intellectual disability; immunodeficiency) PMID:31449058
- TAF2: green, (biallelic; Intellectual development disorder, autosomal recessive 40, MIM# 615599) PMID:21937992 PMID:22633631
- FZD3: red, (unknown)
- PHIP: green, (monoallelic; Chung-Jansen syndrome, MIM#617991) PMID:29209020 PMID:27900362
- GIGYF2: green, (monoallelic; Neurodevelopmental disorder, MONDO:0700092, GIGYF2-related) PMID:42297935 PMID:18358451
- WDR83 (WD repeat domain 83): red, (monoallelic; Neurodevelopmental disorder, MONDO:0700092, WDR83-related) PMID:41381792
- BIN1: red, (biallelic; Centronuclear myopathy 2, MIM# 255200)
- MFSD2A: green, (biallelic; Microcephaly 15, primary, autosomal recessive, MIM# 616486) PMID:26005865 PMID:26005868
- SLC35C1: green, (biallelic; Congenital disorder of glycosylation, type IIc, MIM# 266265, MONDO:0009953) PMID:33836758 PMID:32313197
- ZNF142: green, (biallelic; Neurodevelopmental disorder with impaired speech and hyperkinetic movements, MIM#618425) PMID:31036918
- MAPRE2: green, (both monoallelic and biallelic (but biallelic mutations cause a more severe disease form); Symmetric circumferential skin creases, congenital, 2, MIM# 616734) PMID:26637975
- QARS1 (glutaminyl-tRNA synthetase 1): green, (biallelic; Microcephaly, progressive, seizures, and cerebral and cerebellar atrophy, MIM# 615760) PMID:28620870 PMID:25471517
- RAB5C: green, (monoallelic; Neurodevelopmental disorder MONDO:0700092, RAB5C-related)
- KCNJ6: green, (monoallelic; Keppen-Lubinsky syndrome, MIM# 614098; MONDO:0013572) PMID:25620207 PMID:29852244
- RPS4X: green, (x-linked; Neurodevelopmental disorder, MONDO:0700092, RPS4X-related) PMID:42031741
- SREK1: amber, (biallelic; Prader-Willi-like syndrome, SREK1-related MONDO:0008300) PMID:40549565
- ZNF185: red, (x-linked; Cerebrooculonasal syndrome MONDO:0011575, ZNF185-related) PMID:41404552
- ACTA1: red, (both monoallelic and biallelic; Myopathy, actin, congenital, with excess of thin myofilaments, MIM#161800; Nemaline myopathy 3, MIM#161800) PMID:21514153
- FOXG1: green, (monoallelic; FOXG1 disorder MONDO:0100040) PMID:18571142 PMID:19578037
- CSNK2A1: green, (monoallelic; Okur-Chung neurodevelopmental syndrome, MIM# 617062) PMID:27048600 PMID:29240241
- IVD: green, (biallelic; isovaleric acidaemia MONDO:0009475) PMID:26018748
- MGP: red, (biallelic; Keutel syndrome; OMIM #245150)
- ARV1: green, (biallelic; Developmental and epileptic encephalopathy 38, MIM# 617020) PMID:35227294 PMID:27270415
- SLC9A6: green, (x-linked; Mental retardation, X-linked syndromic, Christianson type, MIM# 300243; MONDO:0010278) PMID:18342287 PMID:19377476
- ANAPC7: amber, (biallelic; Ferguson-Bonni neurodevelopmental syndrome, MIM#	619699) PMID:34942119
- PNPLA8: green, (biallelic; Complex neurodevelopmental disorder, MONDO:0100038, PNPLA8-related)
- DPYD: amber, (biallelic; Dihydropyrimidine dehydrogenase deficiency (MIM#274270)) PMID:10071185 PMID:25565930
- TFG: red, (both monoallelic and biallelic; ?Spastic paraplegia 57, autosomal recessive, OMIM #615658; Hereditary motor and sensory neuropathy, Okinawa type, OMIM #604484)
- ACTL6A: green, (monoallelic; Neurodevelopmental disorder, MONDO:0700092, ACTL6A-related) PMID:28649782
- MPV17: green, (biallelic; Charcot-Marie-Tooth disease, axonal, type 2EE, OMIM #618400; Mitochondrial DNA depletion syndrome 6 (hepatocerebral type), OMIM #256810)
- KCNQ5: green, (monoallelic; Mental retardation, autosomal dominant 46, MIM# 617601) PMID:28669405 PMID:30359776
- PUM1: green, (monoallelic; Neurodevelopmental disorder with motor abnormalities, seizures, and facial dysmorphism, MIM# 620719) PMID:29474920 PMID:25768905
- TGFBR1: red, (monoallelic; Loeys-Dietz syndrome 1; OMIM #609192)
- SPOUT1: green, (biallelic; Neurodevelopmental disorder with poor growth, seizures, and brain abnormalities, MIM# 621154) PMID:39962046
- CHMP3: amber, (biallelic; Hereditary spastic paraplegia (MONDO:0019064), CHMP3-related)
- NTNG1: red, (unknown)
- ETFB: green, (biallelic; Glutaric acidemia IIB, MIM#231680)
- RRM2B: green, (biallelic; Mitochondrial DNA depletion syndrome 8A (encephalomyopathic type with renal tubulopathy) 612075; Mitochondrial DNA depletion syndrome 8B (MNGIE type) 612075)
- H3-3A: green, (monoallelic; Bryant-Li-Bhoj neurodevelopmental syndrome 1 MIM#619720) PMID:33268356
- RUBCN (rubicon autophagy regulator): red, (biallelic; Spinocerebellar ataxia, autosomal recessive 15, MIM#615705) PMID:30237576 PMID:20826435
- MYO5A: green, (biallelic; Griscelli syndrome, type 1 MIM#214450) PMID:32275080 PMID:22711375
- FTSJ1: green, (x-linked; Intellectual developmental disorder, X-linked 9, MIM#	309549; X-linked complex neurodevelopmental disorder MONDO:0100148)
- GABRB2: green, (monoallelic; epileptic encephalopathy, infantile or early childhood, 2 MONDO:0020631) PMID:38996765
- DIS3L2: green, (biallelic; Perlman syndrome MONDO:0009965) PMID:16278893 PMID:22306653
- ZMYND11: green, (monoallelic; Mental retardation, autosomal dominant 30, MIM# 616083) PMID:32097528
- GON4L: green, (biallelic; Li-Takada-Miyake syndrome, MIM# 621212) PMID:39500882 PMID:21937992
- SLC13A5: green, (biallelic; Developmental and epileptic encephalopathy 25, with amelogenesis imperfecta MIM#615905; MONDO:0014392) PMID:24995870 PMID:26384929
- PPP2R5D: green, (monoallelic; Houge-Janssens syndrome 1, MIM#616355) PMID:32074998 PMID:26168268
- MBD5: green, (monoallelic; Mental retardation, autosomal dominant 1, MIM# 156200; MONDO:0007974) PMID:18812405 PMID:21981781
- WARS1: green, (biallelic; Neurodevelopmental disorder withmicrocephaly and speech delay, with or without brain abnormalities,MIM# 620317) PMID:35790048
- DDX59: green, (biallelic; Orofaciodigital syndrome V, MIM#174300) PMID:28711741 PMID:23972372
- CTBP1: green, (monoallelic; Hypotonia, ataxia, developmental delay, and tooth enamel defect syndrome, 617915) PMID:27094857 PMID:28955726
- SNAPC4: green, (biallelic; Neurodevelopmental disorder with motor regression, progressive spastic paraplegia, and oromotor dysfunction, MIM# 620515) PMID:36965478
- UQCRC2: red, (biallelic; Mitochondrial complex III deficiency, nuclear type 5; OMIM #615160)
- RPS6KA3: green, (x-linked; Coffin-Lowry syndrome MIM# 303600)
- CTC1: amber, (biallelic; Cerebroretinal microangiopathy with calcifications and cysts, MIM# 612199)
- SEMA6B: green, (monoallelic; Intellectual disability, MONDO:0001071, SEMA6B related)
- AARS1: green, (biallelic; Epileptic encephalopathy, early infantile, 29, MIM# 616339) PMID:28493438 PMID:25817015
- SRPK3: green, (x-linked; Intellectual developmental disorder, X-linked, 114, MIM#301134) PMID:39073169
- PDCD6IP: green, (biallelic; Microcephaly 29, primary, autosomal recessive, MIM# 620047)
- LARP1: green, (monoallelic; Neurodevelopmental disorder; MONDO:0700092) PMID:39182167
- NGLY1: green, (biallelic; Congenital disorder of deglycosylation (OMIM 615273)) PMID:24651605 PMID:27388694
- RNASEH2C: green, (biallelic; Aicardi-Goutieres syndrome 3, MIM# 610329)
- MRPS22: green, (biallelic; Combined oxidative phosphorylation deficiency 5 MIM#611719) PMID:29566152 PMID:17873122
- CHKB: green, (biallelic; Muscular dystrophy, congenital, megaconial type, MIM# 602541) PMID:21665002 PMID:23692895
- CCNK: green, (monoallelic; CCNK-related neurodevelopmental disorder-severe intellectual disability-facial dysmorphism syndrome  MONDO:0035775) PMID:41101726 PMID:37597256
- AHSG: red, (biallelic; ?Alopecia-intellectual disability syndrome 1 MIM#203650; infantile cortical hyperostosis) PMID:9395485
- OCRL: green, (x-linked; oculocerebrorenal syndrome MONDO:0010645)
- PRKD1 (protein kinase D1): amber, (monoallelic; Congenital heart defects and ectodermal dysplasia, 617364) PMID:32817298 PMID:27479907
- CSTF2: amber, (x-linked; Intellectual developmental disorder, X-linked 113, MIM# 301116) PMID:32816001
- DOLK: green, (biallelic; DK1-CDG, MONDO:0012556; Congenital disorder of glycosylation, type Im, MIM# 610768) PMID:17273964 PMID:22242004
- DEGS1: green, (biallelic; Leukodystrophy hypomyelinating 18, MIM#618404) PMID:31186544 PMID:30620337
- LIPT2 (lipoyl(octanoyl) transferase 2): amber, (biallelic; Encephalopathy, neonatal severe, with lactic acidosis and brain abnormalities, MIM#617668) PMID:28757203
- FITM2: green, (biallelic; Siddiqi syndrome MIM#618635) PMID:28067622 PMID:30214770
- FAM20C: green, (biallelic; lethal osteosclerotic bone dysplasia MONDO:0009821) PMID:34360805
- EARS2: green, (biallelic; Combined oxidative phosphorylation deficiency 12, MIM#614924) PMID:22492562
- SF3B1: green, (monoallelic; complex neurodevelopmental disorder MONDO:0100038, SF3B1-related) PMID:41577671
- SASS6: green, (biallelic; Microcephaly 14, primary, autosomal recessive, MIM# 616402) PMID:24951542 PMID:30639237
- NFASC (neurofascin): green, (biallelic; Neurodevelopmental disorder with central and peripheral motor dysfunction; OMIM #618356) PMID:28940097
- CNOT3: green, (monoallelic; Intellectual developmental disorder with speech delay, autism, and dysmorphic facies 618672) PMID:31201375
- H4C5: green, (monoallelic; Tessadori-van Haaften neurodevelopmental syndrome 3, MIM# 619950) PMID:35202563
- ZFYVE26: green, (biallelic; Spastic paraplegia 15, autosomal recessive, MIM#	270700; hereditary spastic paraplegia 15, MONDO:0010044) PMID:20301682
- MPDU1 (mannose-P-dolichol utilization defect 1): green, (biallelic; Congenital disorder of glycosylation, type If, MIM# 609180; MPDU1-CDG, MONDO:0012211) PMID:11733564 PMID:11733556
- LYRM7: green, (biallelic; Mitochondrial complex III deficiency, nuclear type 8, MIM#615838)
- AFG2B: green, (biallelic; Neurodevelopmental disorder with hearing loss and spasticity, MIM# 619616) PMID:34626583
- DYNC2H1: red, (biallelic; Short-rib thoracic dysplasia 3 with or without polydactyly, MIM#613091)
- BMP4: green, (monoallelic; Microphthalmia, syndromic 6, MIM# 607932) PMID:31053785
- PLK1: green, (biallelic; Neurodevelopmental disorder, PLK1-related, MONDO:0700092) PMID:33875846
- CLCN7: amber, (monoallelic; Hypopigmentation, organomegaly, and delayed myelination and development, MIM# 618541) PMID:31155284
- HEXB (hexosaminidase subunit beta): green, (biallelic; Sandhoff disease MONDO:0010006) PMID:35420740
- UQCRB: red, (biallelic; Mitochondrial complex III deficiency, nuclear type 3; OMIM #615158) PMID:28604960
- PCCA (propionyl-CoA carboxylase subunit alpha): green, (biallelic; Propionicacidemia MIM#606054) PMID:22593918
- B3GALNT2: green, (biallelic; Muscular dystrophy-dystroglycanopathy (congenital with brain and eye anomalies, type A, 11, MIM# 615181; MONDO:0014071) PMID:23453667 PMID:33290285
- ABCA2: green, (biallelic; Intellectual developmental disorder with poor growth and with or without seizures or ataxia, 618808) PMID:30237576 PMID:29302074
- RUSC2: amber, (biallelic; Mental retardation, autosomal recessive 61, MIM#	617773) PMID:27612186
- PLXNA1: green, (both monoallelic and biallelic; Dworschak-Punetha neurodevelopmental syndrome, MIM# 619955)
- NBEA: green, (monoallelic; Neurodevelopmental disorder with or without early-onset generalized epilepsy, MIM#	619157; Intellectual disability) PMID:30269351 PMID:28554332
- DLAT: green, (biallelic; Pyruvate dehydrogenase E2 deficiency, MIM#245348) PMID:39007626 PMID:29093066
- CDK10: green, (biallelic; Al Kaissi syndrome MIM#617694) PMID:28886341
- RNH1: red, (biallelic; Neurodevelopmental disorder, MONDO:0700092, RNH1-related)
- CACNA1G: green, (monoallelic; Spinocerebellar ataxia 42, early-onset, severe, with neurodevelopmental deficits, MIM#618087) PMID:29878067
- USP18: green, (biallelic; Pseudo-TORCH syndrome 2; OMIM #617397) PMID:31940699 PMID:12833411
- ARX: green, (x-linked; Lissencephaly, X-linked 2, MIM# 300215)
- TBC1D24: green, (biallelic; Developmental and epileptic encephalopathy 16, MIM#	615338; DOORS syndrome, MIM#	220500) PMID:25719194
- NDUFS4: green, (biallelic; Mitochondrial complex I deficiency, nuclear type 1, 252010; Leigh syndrome, MIM#252010) PMID:10944442 PMID:27079373
- TAF13: amber, (biallelic; Intellectual developmental disorder, autosomal recessive 60, MIM# 617432) PMID:28257693 PMID:40679298
- NSD1: green, (monoallelic; Sotos syndrome MONDO:0019349)
- HSPA9: amber, (biallelic; Even-plus syndrome, MONDO:0014801) PMID:32869452 PMID:26598328
- MOCS2: green, (biallelic; Molybdenum cofactor deficiency B MIM#252160; Disorders of molybdenum cofactor metabolism) PMID:27604308 PMID:10053004
- KCNA2: green, (monoallelic; Early infantile encephalopathy 32, MIM#616366) PMID:29050392
- SLC32A1: green, (monoallelic; Generalized epilepsy with febrile seizures plus, type 12, MIM# 620755; Developmental and epileptic encephalopathy 114, MIM# 620774) PMID:36073542
- UQCRQ: red, (biallelic; Mitochondrial complex III deficiency, nuclear type 4; OMIM #615159)
- PRKAR1B: green, (monoallelic; Marbach-Schaaf neurodevelopmental syndrome MIM#619680; Global developmental delay) PMID:25414040 PMID:33057194
- MAPK8IP3: green, (monoallelic; Neurodevelopmental disorder with or without variable brain abnormalities OMIM# 605431) PMID:30612693 PMID:30945334
- CYFIP1: red, (unknown)
- OFD1: green, (x-linked; ciliopathy MONDO:0005308) PMID:24884629
- B4GALNT1: green, (biallelic; Spastic paraplegia 26, autosomal recessive (MIM #609195))
- NHP2: amber, (biallelic; Dyskeratosis congenita, autosomal recessive 2, MIM# 613987; H yeraal-Hreidarsson syndrome) PMID:18523010 PMID:31985013
- SUCLA2: green, (biallelic; Mitochondrial DNA depletion syndrome 5 (encephalomyopathic with or without methylmalonic aciduria); OMIM #612073) PMID:15877282
- SLC1A1: amber, (biallelic; Dicarboxylic aminoaciduria, MIM#222730)
- NCDN: green, (both monoallelic and biallelic; Neurodevelopmental disorder with infantile epileptic spasms (NEDIES), MIM#619373) PMID:33711248
- VPS50: green, (biallelic; Neurodevelopmental disorder with microcephaly, seizures, and neonatal cholestasis , MIM#619685; Neonatal cholestatic liver disease) PMID:34037727 PMID:38876772
- PTCHD1: green, (x-linked; non-syndromic X-linked intellectual disability MONDO:0019181)
- PHC1: amber, (biallelic; Microcephaly 11, primary, autosomal recessive, MIM#615414) PMID:23418308
- DHX32: amber, (monoallelic; Neurodevelopmental disorder, MONDO:0700092, DHX32-related)
- CCBE1: green, (biallelic; Hennekam lymphangiectasia- lymphoedema syndrome MIM# 235510; lymphangiectasia and lymphoedema) PMID:19935664 PMID:19911200
- EXOSC10: amber, (monoallelic; Microcephaly, MONDO:0001149,  EXOSC10-related) PMID:41132091
- RAB3A: green, (monoallelic; neurodevelopmental disorder MONDO:0700092) PMID:40166812
- GFM2: green, (biallelic; Combined oxidative phosphorylation deficiency 39, OMIM #618397) PMID:26016410
- EIF2A: amber, (biallelic; Intellectual disability, epilepsy)
- PAM16: green, (biallelic; Spondylometaphyseal dysplasia, Megarbane-Dagher-Melike type, MIM#613320) PMID:24786642 PMID:27354339
- GSS: green, (biallelic; Glutathione synthetase deficiency, MIM# 266130)
- TRAPPC4: green, (biallelic; Neurodevelopmental disorder with epilepsy, spasticity, and brain atrophy, MIM# 618741) PMID:31794024
- CACNA1E: green, (monoallelic; Epileptic encephalopathy, early infantile, 69, MIM#618285) PMID:30343943
- SCN3B: amber, (biallelic; Neurodevelopmental disorder, MONDO:0700092, SCN3B-related)
- DHTKD1: amber, (biallelic; 2-aminoadipic 2-oxoadipic aciduria MIM#204750; Disorders of histidine, tryptophan or lysine metabolism) PMID:23141293 PMID:37499576
- LARS2: green, (biallelic; Perrault syndrome 4, MIM# 615300; Hydrops, lactic acidosis, and sideroblastic anemia, MIM# 617021) PMID:29205794 PMID:32423379
- TDP2 (tyrosyl-DNA phosphodiesterase 2): green, (biallelic; Spinocerebellar ataxia, autosomal recessive 23; OMIM #616949) PMID:30109272
- DNAJC3: red, (biallelic; Ataxia, combined cerebellar and peripheral, with hearing loss and diabetes mellitus, MIM# 616192) PMID:25466870 PMID:28940199
- RSF1: green, (monoallelic; Neurodevelopmental disorder, MONDO:0700092, RSF1-related) PMID:41606215
- WNT1 (Wnt family member 1): green, (biallelic; Osteogenesis imperfecta, type XV; OMIM# 615220)
- GMPPB: green, (biallelic; myopathy caused by variation in GMPPB MONDO:0700084) PMID:23768512 PMID:26133662
- VPS51 (VPS51 subunit of GARP complex): green, (biallelic; Pontocerebellar hypoplasia, type 13, MIM#	618606) PMID:30624672 PMID:31207318
- SDHAF1: green, (biallelic; Mitochondrial complex II deficiency, nuclear type 2, MIM# 619166) PMID:19465911 PMID:26749241
- SHANK3: green, (monoallelic; Phelan-McDermid syndrome, MIM# 606232; MONDO:0011652) PMID:16284256 PMID:17173049
- CCDC186: green, (biallelic; Neurodevelopmental disorder, MONDO:0700092, CCDC186-related) PMID:33259146 PMID:37569695
- ALDOA: amber, (biallelic; Glycogen storage disease XII, MIM#611881)
- FKTN (fukutin): green, (biallelic; Myopathy caused by variation in FKTN MONDO:0700067) PMID:20301385
- MT-ND4: green, (mitochondrial; Mitochondrial disease (MONDO:0044970), MT-ND4-related) PMID:12707444 PMID:16120329
- NAGS: red, (biallelic; N-acetylglutamate synthase deficiency, MIM#237310)
- ARFGEF2: green, (biallelic; Periventricular heterotopia with microcephaly (MIM#608097)) PMID:25160555 PMID:26126837
- ATP5F1A: green, (monoallelic; Mitochondrial complex V (ATP synthase) deficiency, nuclear type 4A (MIM#620358), AD) PMID:34483339 PMID:34954817
- SUPT16H (SPT16 homolog, facilitates chromatin remodeling subunit): green, (monoallelic; Neurodevelopmental disorder with dysmorphic facies and thin corpus callosum, MIM# 619480; Intellectual disability) PMID:31924697
- GNAQ: amber, (unknown; Sturge-Weber syndrome, somatic, mosaic, MIM#185300)
- AVPR2 (arginine vasopressin receptor 2): red, (x-linked; Diabetes insipidus, nephrogenic, MIM#304800)
- GABRD: green, (monoallelic; Intellectual disability; Epilepsy) PMID:15115768 PMID:34633442
- TRA2B (transformer 2 beta homolog): green, (monoallelic; Ramond-Elliott neurodevelopmental syndrome, MIM# 621421)
- MYT1: red, (monoallelic; Intellectual disability) PMID:33710394
- COPB2: green, (both monoallelic and biallelic; Osteoporosis, childhood- or juvenile-onset, with developmental delay, MIM# 619884)
- WAPL: green, (monoallelic; complex neurodevelopmental disorder, MONDO:0100038) PMID:42431198 PMID:30158690
- KCNJ11: red, (both monoallelic and biallelic; {Diabetes mellitus, type 2, susceptibility to} 125853; Diabetes mellitus, transient neonatal, 3 610582)
- NAGLU: green, (biallelic; Mucopolysaccharidosis type IIIB (Sanfilippo B), MIM# 252920) PMID:8650226
- GCSH: green, (biallelic; Multiple mitochondrial dysfunctions syndrome 7, MIM#	620423) PMID:1671321 PMID:36190515
- LZTFL1 (leucine zipper transcription factor like 1): green, (biallelic)
- CRMP1: green, (monoallelic; neurodevelopmental disorder, MONDO:0700092, CRMP1-related) PMID:36511780 PMID:39758889
- ATXN2L: amber, (monoallelic; macrocephaly; intellectual disability) PMID:33283965 PMID:33057194
- AMT: green, (biallelic; Glycine encephalopathy MIM#605899)
- LYSET: green, (biallelic; Dysostosis multiplex, Ain-Naz type MIM@619345) PMID:40171858 PMID:33252156
- CDK5R1: red, (monoallelic; Intellectual disability; autism) PMID:30733659
- OGT: green, (x-linked; Mental retardation, X-linked 106, MIM# 300997) PMID:28302723 PMID:28584052
- BANF1: red, (monoallelic; Neurodevelopmental disorder, MONDO:0700092, BANF1-related) PMID:35982159
- UQCC2: amber, (biallelic; Mitochondrial complex III deficiency, nuclear type 7; OMIM #615824) PMID:24385928
- GRIN1 (glutamate ionotropic receptor NMDA type subunit 1): green, (both monoallelic and biallelic; Developmental and epileptic encephalopathy 101 , MIM#619814; Neurodevelopmental disorder with or without hyperkinetic movements and seizures, autosomal dominant) PMID:29365063 PMID:27164704
- ROR2: green, (biallelic; Robinow syndrome, autosomal recessive, MIM#268310) PMID:33937263 PMID:32954672
- EEF1B2: green, (biallelic; neurodevelopmental disorder MONDO:0700092; non-syndromic ID and seizures) PMID:31845318 PMID:21937992
- HADHA: green, (biallelic; long chain 3-hydroxyacyl-CoA dehydrogenase deficiency MONDO:0012173) PMID:36063482
- GRID2: green, (biallelic; Spinocerebellar ataxia, autosomal recessive 18 MIM#616204) PMID:32622959 PMID:32170608
- TTC21B: red, (biallelic; Nephronophthisis 12, OMIM #613820; Short-rib thoracic dysplasia 4 with or without polydactyly)
- RPGRIP1L: green, (biallelic; Joubert syndrome 7, MIM# 611560; Meckel syndrome 5, MIM# 611561)
- DOHH: green, (biallelic; Neurodevelopmental disorder with microcephaly, cerebral atrophy, and visual impairment, MIM# 620066)
- DCHS1: green, (biallelic; Van Maldergem syndrome 1, MIM# 601390) PMID:27262615 PMID:22473091
- PIGK: green, (biallelic; Neurodevelopmental disorder with hypotonia and cerebellar atrophy, with or without seizures, MIM# 618879) PMID:32220290
- KLHL15: green, (x-linked; Mental retardation, X-linked 103, MIM#300982) PMID:25644381 PMID:24817631
- CDK13: green, (monoallelic; Congenital heart defects, dysmorphic facial features, and intellectual developmental disorder, 617360) PMID:29021403 PMID:29393965
- ALG11: green, (biallelic; Congenital disorder of glycosylation, type Ip, MIM# 613661) PMID:30676690
- LSM1: green, (biallelic; FICUS syndrome, MIM# 621193) PMID:36100156
- BPTF: green, (monoallelic; Neurodevelopmental disorder with dysmorphic facies and distal limb anomalies AD, MIM#617755) PMID:28942966 PMID:33522091
- NUP85: amber, (biallelic; Intellectual disability) PMID:34170319 PMID:30179222
- EPB41L1: red, (monoallelic; Mental retardation, autosomal dominant 11, MIM# 614257) PMID:21376300 PMID:26539891
- MORC2: green, (monoallelic; Developmental delay, impaired growth, dysmorphic facies, and axonal neuropathy, MIM#	619090; Intellectual disability) PMID:32693025
- UBE2U: red, (monoallelic; Retinoschisis; cataracts)
- AGGF1: red, (unknown)
- SLC12A2: green, (both monoallelic and biallelic; Delpire-McNeill syndrome, MIM#	619083; Kilquist syndrome, MIM#619080) PMID:28135719 PMID:32658972
- THOC2: green, (x-linked; Mental retardation, X-linked 12/35 MIM#300957) PMID:26166480 PMID:32116545
- SPOP: green, (monoallelic; Nabais Sa-de Vries syndrome, type 1 MIM#618828; Nabais Sa-de Vries syndrome, type 2, MIM#618829) PMID:32109420
- ARG1: green, (biallelic; Argininaemia MIM#207800)
- RARB: green, (both monoallelic and biallelic; Microphthalmia, syndromic 12, MIM# 615524) PMID:30880327 PMID:30281527
- PRORP (protein only RNase P catalytic subunit): amber, (biallelic; Combined oxidative phosphorylation deficiency 54, MIM# 619737)
- FBN1 (fibrillin 1): red, (monoallelic; Marfan syndrome, MIM#154700; Geleophysic dysplasia 2, MIM#614185)
- MED29: amber, (biallelic; Pontocerebellar hypoplasia, MONDO:0020135, MED29-related)
- CCDC88A: green, (biallelic; PEHO syndrome-like, MIM# 617507) PMID:26917597 PMID:30392057
- CCDC47: green, (biallelic; Trichohepatoneurodevelopmental syndrome, 618268) PMID:30401460
- NCOR1: green, (both monoallelic and biallelic; complex neurodevelopmental disorder, MONDO:0100038) PMID:32034166 PMID:31849593
- RAC1 (Rac family small GTPase 1): green, (monoallelic; Intellectual developmental disorder, autosomal dominant 48 MIM#617751) PMID:30042656 PMID:29276006
- COQ9 (coenzyme Q9): amber, (biallelic; Coenzyme Q10 deficiency, primary, 5, MIM#614654)
- SOX2: green, (monoallelic; Microphthalmia, syndromic 3, MIM# 206900; Optic nerve hypoplasia and abnormalities of the central nervous system, MIM# 206900) PMID:30450772 PMID:28121235
- ZFX: green, (x-linked; Intellectual developmental disorder, X-linked syndromic 37, MIM# 301118) PMID:26350204 PMID:26740508
- PAFAH1B1: green, (monoallelic; Lissencephaly 1, MIM# 607432; Subcortical laminar heterotopia, MIM# 607432) PMID:11754098 PMID:18285425
- ATAD3A: green, (both monoallelic and biallelic; Harel-Yoon syndrome, MIM# 617183; Pontocerebellar hypoplasia, hypotonia, and respiratory insufficiency syndrome, neonatal lethal (PHRINL SYNDROME) 618810) PMID:27640307 PMID:32004445
- KIF6: red, (biallelic; Neurodevelopmental disorder, MONDO:0700092, KIF6-related) PMID:30475797
- ARF1 (ARF GTPase 1): green, (monoallelic; Periventricular nodular heterotopia 8, MIM# 618185) PMID:28868155 PMID:34353862
- ANKRD11: green, (monoallelic; KBG syndrome, MIM # 148050)
- FLNB: red, (monoallelic; Larsen syndrome, MIM#150250)
- ACBD6: green, (biallelic; Neurodevelopmental disorder with progressive movement abnormalities, MIM# 620785) PMID:36457943 PMID:21937992
- EXOSC4: amber, (biallelic; Neurodevelopmental disorder, MONDO:0700092) PMID:39009343 PMID:37961665
- PSMC1: red, (biallelic; Birk-Aharoni syndrome MIM# 620071)
- MKKS (MKKS centrosomal shuttling protein): green, (biallelic; McKusick-Kaufman syndrome, MIM# 236700; Bardet-Biedl syndrome 6, MIM# 605231) PMID:10973251 PMID:10802661
- CSTB: red, (biallelic; Epilepsy, progressive myoclonic 1A (Unverricht and Lundborg), MIM# 254800) PMID:9012407 PMID:9054946
- AP2M1: green, (monoallelic; Intellectual developmental disorder 60 with seizures, MIM#	618587) PMID:31104773
- EXOSC2: amber, (biallelic; Short stature, hearing loss, retinitis pigmentosa, and distinctive facies, MIM# 617763) PMID:26843489 PMID:31628467
- OTUD6B (OTU deubiquitinase 6B): green, (biallelic; Intellectual developmental disorder with dysmorphic facies, seizures, and distal limb anomalies, OMIM #617452) PMID:28343629 PMID:32924626
- SLC25A12: green, (biallelic; Developmental and epileptic encephalopathy 39, MIM# 612949) PMID:19641205 PMID:24515575
- FBXW7: green, (monoallelic; Developmental delay, hypotonia, and impaired language, MIM# 620012) PMID:33057194
- HK1: green, (monoallelic; Neurodevelopmental disorder with visual defects and brain anomalies, MIM# 618547)
- MMAA: green, (biallelic; Methylmalonic aciduria, vitamin B12-responsive, cblA type, MIM# 251100) PMID:20301409 PMID:37420116
- NPC1: green, (biallelic; Niemann-Pick disease, type C1 and type D, MIM# 257220; MONDO:0009757) PMID:9211849 PMID:11333381
- KAT6A: green, (monoallelic; syndromic intellectual disability MONDO:0000508)
- LRP1: amber, (monoallelic; Neurodevelopmental disorder, MONDO:0700092; Syndromic disease, MONDO:0002254) PMID:42649465 PMID:40374006
- SUPT4H1: green, (biallelic; Syndromic disease, MONDO:0002254, SUPT4H1-related) PMID:41842694
- AIFM1: green, (x-linked; Combined oxidative phosphorylation deficiency 6, 300816; Cowchock syndrome, 310490)
- GSK3B: green, (monoallelic; Neurodevelopmental disorder, MONDO:0700092, GSK3B-related) PMID:39472663
